Gene list: proteoglycan metabolic process
Species: Homo sapiens
Database: Harmonizome dataset GO Biological Process Annotations 2023
Description: The chemical reactions and pathways involving proteoglycans, any glycoprotein in which the carbohydrate units are glycosaminoglycans. (Gene Ontology, GO_0006029)
Link: http://amigo.geneontology.org/amigo/term/GO_0006029
Set type: biological process
Association: gene-biological process associations from curated gene annotations
Measurement: association by literature curation

Genes (26):
- CHST12 (carbohydrate sulfotransferase 12)
- ADAMTS12 (ADAM metallopeptidase with thrombospondin type 1 motif 12)
- CSGALNACT1 (chondroitin sulfate N-acetylgalactosaminyltransferase 1)
- B4GALT7 (beta-1,4-galactosyltransferase 7)
- GAL3ST4 (galactose-3-O-sulfotransferase 4)
- CANT1 (calcium activated nucleotidase 1)
- CHST14 (carbohydrate sulfotransferase 14)
- CHST9 (carbohydrate sulfotransferase 9)
- BMPR1B (bone morphogenetic protein receptor type 1B)
- CHST8 (carbohydrate sulfotransferase 8)
- GAL3ST3 (galactose-3-O-sulfotransferase 3)
- CSGALNACT2 (chondroitin sulfate N-acetylgalactosaminyltransferase 2)
- IGF1 (insulin like growth factor 1)
- CHST11 (carbohydrate sulfotransferase 11)
- SULF1 (sulfatase 1)
- CHST10 (carbohydrate sulfotransferase 10)
- FAM20B (FAM20B glycosaminoglycan xylosylkinase)
- FOXL1 (forkhead box L1)
- HS3ST4 (heparan sulfate-glucosamine 3-sulfotransferase 4)
- HPSE (heparanase)
- BMPR2 (bone morphogenetic protein receptor type 2)
- XYLT1 (xylosyltransferase 1)
- SULF2 (sulfatase 2)
- CNMD (chondromodulin)
- B3GALT6 (beta-1,3-galactosyltransferase 6)
- CHST13 (carbohydrate sulfotransferase 13)
